Organism: Homo sapiens
Source: Harmonizome dataset GWAS Catalog SNP-Phenotype Associations
Set type: phenotype
Association: gene-phenotype associations by manual GWAS curation
Measurement: genetic association by data aggregation from genome-wide association and other genetic association studies

Genes (57):
CNTNAP2, RIN2, PHF8, SPTLC1, NCKAP5, DIPK1A, LINC00243, BPI, KCNMB2, LOC101927874, PGPEP1, ADAM19, MAD1L1, RFX2, EFNA5, PAQR5, HCG23, NLRC5, ABCD1, VAT1L, MSRA, COL4A2, ATP6V1B2, MRTFA, LOC100506457,
NTM, SMARCAD1, CACNA2D3, VPS13C, LOC100128575, NGF, CELF5, CACNA2D1, TTC39B, RBFOX1, ATP8A2, DMD, KAT2B, ADAMTS6, ERC2, COL28A1, MCC, BCAS1, LINC00598, KDM4C, NREP, SLC35F4, LINC02906, PTPRN2, DOCK6,
COMMD10, MYOM2, LINC00558, FAM81A, GPC6, SNTB1, CMKLR2-AS

Set: Bipolar disorder and schizophrenia
Link: https://www.ebi.ac.uk/gwas/search?query=Bipolar disorder and schizophrenia
